# Amex_158, allen brain

Organism: Homo sapiens
Source: Human Reference Atlas ASCT+B tables
Organ: allen brain
References: Siletti, Kimberly et al. 2022. "Transcriptomic diversity of cell types across the adult human brain." bioRxiv. https://doi.org/10.1101/2022.10.12.511898; https://doi.org/10.1101/2022.10.12.511898

Gene markers (3):
NPFFR2, TACR3, WDR86

Located in: gray matter of forebrain
